GO term: leukotriene transport
Species: Mus musculus
Database: Gene Ontology annotations
Description: The directed movement of leukotrienes into, out of or within a cell, or between cells, by means of some agent such as a transporter or pore. Leukotrienes are linear C20 endogenous metabolites of arachidonic acid (icosa-5,8,11,14-tetraenoic acid) containing a terminal carboxy function and four or more double bonds (three or more of which are conjugated) as well as other functional groups.
Identifier: GO:0071716
Parent terms: is a icosanoid transport
Aspect: biological process
Evidence codes: IEA electronic annotation; IMP mutant phenotype; ISO sequence orthology; ISS sequence or structural similarity

Genes annotated directly (2):
- Abcc1 (ATP-binding cassette, sub-family C member 1): acts upstream of or within, IMP (occurs in vascular associated smooth muscle cell) PMID:18506003; ISS PMID:12516967 | involved in, IMP PMID:9359705
- Abcc2 (ATP-binding cassette, sub-family C member 2): involved in, ISO; IEA

Genes annotated directly: involved in, ISS; IEA; ISO (4):
Abcc10, Abcc3, Abcc4, Abcc6
